signal recognition particle
Caenorhabditis elegans, Gene Ontology annotations

A complex of protein and RNA which facilitates translocation of proteins across membranes.

Identifier: GO:0048500
Parent terms: is a ribonucleoprotein complex; part of cytoplasm
Child terms with annotated genes: signal recognition particle, endoplasmic reticulum targeting (12)
Aspect: cellular component
Evidence codes: IEA electronic annotation

Genes annotated directly: part of, IEA (5):
- F25G6.8 (Signal recognition particle 14 kDa protein)
- srpa-72 (Signal recognition particle subunit SRP72)
- F37F2.2 (putative signal recognition particle 19 kDa protein)
- ZK512.4 (Signal recognition particle 9 kDa protein)
- F21D5.7 (Signal recognition particle 54 kDa protein)

Further genes annotated to more specific terms (7):
F25G6.9, F44A2.13, srpa-68, srpr-1.1, srpr-1.2, srpr-2.2, srpr-3
